# extracellular vesicle

Organism: Homo sapiens
Source: Harmonizome dataset GO Cellular Component Annotations 2025
Set type: cellular component
Association: gene-cellular component associations from curated gene annotations
Measurement: association by literature curation

Any vesicle that is part of the extracellular region. (Gene Ontology, GO_1903561)

Genes (63):
PROM1 CBR1 C8B ATP2B3 CD9 LFNG RBP3 EFEMP2 TUBB4B MOGAT1 ATP1A2 CTSF APOE TFRC FBLN2 ITGB2 COL6A2 SLC11A2 DNAJC3 CLTC MAN1B1 ARRDC4 APOA4 SLC39A12 SDCBP
PRELP PDCD6IP PCMT1 GNAI2 FGA MFGE8 ATP1A4 OLFML3 PKM TUBB2A VCL GPM6A RAB3A IFT172 COL12A1 APOA5 ATP1A3 EDIL3 FGB DEFB106A ARRDC1 DEFB1 ARC HEXD HAS2
COL6A3 OGN PROM2 ATP1B1 SLC12A2 GNB1 SPTAN1 SERPINE2 SLC5A5 F5 PEG10 GRIA4 APOA1

Link: http://amigo.geneontology.org/amigo/term/GO:1903561
